Transcription factor: FOXK2 (forkhead box K2)
Species: Homo sapiens
Database: ChEA3 tissue library, cervix
Content: genes co-expressed with the factor in samples of this tissue

Co-expressed genes (300):
KCTD13, SGSM2, EEF1D, ZFP41, OSBPL5, SLC45A4, GRAMD1A, SIX5, DAGLA, EP300, TBCD, RIPOR1, CTNS, TEPSIN, CLUH, MTA1, RAI1, PABPC4, FBXO31, PRDM11, CRAMP1, MAST2, USP20, EPN2, L3MBTL2,
ZBTB45, ANKFY1, RNF123, STARD8, SCAP, CPSF1, PICK1, ARHGEF17, LZTS2, CHKA, MNT, ZNF316, TEN1-CDK3, ANKS1A, RAP1GAP2, PPRC1, PHKG2, DHX30, NCOR1, PLXND1, KRT8P33, WDR81, SLC12A4, CABIN1, NEURL4,
RP11-274B21.3, SETD1B, PLIN4, USP19, HECTD4, MAN2A2, MRTFA, CROCC, NEURL1, ARHGAP39, GAL3ST2, FAM53B, MCM5, KMT2D, AMPD2, MYBBP1A, NPHP4, EHMT1, CTB-75G16.1, EDC4, MOV10, DHX37, SPRN, PHF12, VAC14,
TTLL12, CUL9, TAF1, ATP13A1, PCBP4, SCRIB, ILF3, SEC16A, AGO2, CDAN1, ZNF512B, GPR17, TRMT1, ZBTB46, NISCH, SLC22A25, FGD1, FBXW9, UNK, ABTB2, CH507-42P11.8, MADD, PELP1, EP400, CICP14,
FBXL19, SLC38A10, RPTOR, FBXO46, CNNM3, NPAS2, LRRC41, BIN1, POLG, AC138969.4, AL589743.1, SLC6A9, MAPK8IP3, DOCK6, PTPN23, DGCR8, NOD1, BCR, SIN3B, PATZ1, TJP3, PRRC2B, DLG4, BAHD1, SPPL2B,
ASMTL, ARMC5, FANCC, GGN, USP54, RP11-958N24.1, ZBTB47, RAB11FIP3, CENPT, FOXRED2, LIMS2, IFT140, FAM86DP, HIP1R, VPS52, ZNF598, PPIL2, ADCY6, NPLOC4, TMEM259, TJAP1, ACAA1, PHB1P19, AP2A2, IDUA,
HOXB6, SGSM3, DAZAP1, MCM3AP, USP36, MAP3K10, SLC2A8, PHKA2, MAU2, AP1B1, MTG1, EHMT2, QRICH1, SLC9A3, HGS, DHX34, DNM2, RPL23AP23, CEP131, RBM38, ZBED1, KLC2, LIME1, ARRB1, HSF1,
FBXW8, RNF126, CRTC3, TBC1D3B, WDR24, ZSWIM8, AGAP3, PITX3, FOXP3, POLRMT, EIF2B4, RHOBTB2, ASXL1, PRR12, CNTROB, CELSR1, LONP1, PYY2, ZXDC, AGRN, ZNF696, CSPG4, ZNF335, MLLT6, EEIG1,
GHDC, WDR4, SNRNP200, SNRPCP4, TRAK1, TP53I13, DUS3L, RRP12, TBC1D10C, PPP1R9B, IVD, SUN2, ACTG1P3, PRICKLE3, GCN1, OBSL1, PLXNB1, RP11-98J23.2, SLC16A13, E2F4, STUB1, GTPBP1, CEP72, JMJD8, RBP5,
PKD1P1, TNRC18, NPRL3, UBA1, BEND3, SPATA20, TMEM63A, ULK1, ZNF592, TSEN54, EXOC7, PCNX3, GPAA1, KRT18P57, PHRF1, CDK16, SH3GLB2, TRAPPC9, SZT2, PNPLA2, PRPF8, GLIS2, POLR2A, NUMA1, FAM86C1P,
SERPINH1, ZC3H3, DGAT1, TRMT2A, DGCR2, HSPA12A, OBSCN, TYK2, USP42, CSNK1G2, LAMA5, NRBP2, TENT4A, D2HGDH, RUSC1, CELSR2, RP11-384K6.6, FHIP1B, FURIN, INTS1, ACAP3, PIP5K1C, ICAM5, RP11-392E22.9, ADAMTSL5,
RUSC2, CLCN7, PTBP1, CASKIN2, RBM10, PRMT7, ERCC2, CTBP2P8, SELENOO, ADCY3, TET3, SCARB1, KLHL22, MZF1, BAHCC1, MED15, NR2F6, DMPK, AMH, KRT8P50, SLC25A29, MLYCD, FBXO17, ZZEF1, WDR6
